Transcription factor: DCP2 (decapping mRNA 2)
Species: Homo sapiens
Database: TransmiR v3, ChIP-seq

Level 1: binding at a predicted promoter (16):
- hsa-mir-10396a
- hsa-mir-1234
- hsa-mir-1290
- hsa-mir-1302-10
- hsa-mir-330
- hsa-mir-3648-2
- hsa-mir-371b
- hsa-mir-4478
- hsa-mir-4695
- hsa-mir-4746
- hsa-mir-5708
- hsa-mir-583
- hsa-mir-663a
- hsa-mir-6748
- hsa-mir-6784
- hsa-mir-6859-2

Level 2: binding at a promoter supported by high-throughput data (17):
hsa-mir-625, hsa-mir-193a, hsa-mir-4688, hsa-mir-5581, hsa-mir-1180, hsa-mir-4512, hsa-mir-939, hsa-mir-365b, hsa-mir-6838, hsa-mir-6859-3, hsa-mir-147b, hsa-mir-6879, hsa-mir-4725, hsa-mir-6849, hsa-mir-4647, hsa-mir-4784, hsa-mir-1226
